Organism: Mus musculus
Source: Alliance of Genome Resources disease annotations
Evidence codes: IEA electronic annotation

Associated genes (6):
- Crh (corticotropin releasing hormone): implicated via orthology, IEA based on CRH (Hsa)
- Crp (C-reactive protein, pentraxin-related): marker via orthology, IEA based on CRP (Hsa)
- Hfe (homeostatic iron regulator): implicated via orthology, IEA based on HFE (Hsa)
- Mbl2 (mannose-binding lectin (protein C) 2): implicated via orthology, IEA based on MBL2 (Hsa)
- Mmp3 (matrix metallopeptidase 3): marker via orthology, IEA based on MMP3 (Hsa)
- Pecam1 (platelet/endothelial cell adhesion molecule 1): marker via orthology, IEA based on PECAM1 (Hsa)

Disease: polymyalgia rheumatica
A collagen disease that is characterized by pain, stiffness, and tenderness of the proximal muscle groups including the shoulder, pelvic girdle and the neck.
Identifier: DOID:853
Synonyms: Forestier Certonciny Syndrome; Peri-Extra-Articular Rheumatism; Rhizomelic Pseudopolyarthritides; Rhizomelic Pseudopolyarthritis
Parent terms: is a rheumatic disease; is a myopathy; is a primary immunodeficiency disease; is a collagen disease
